Organism: Homo sapiens
Source: ChEA3 tissue library, endocrine glands
Content: genes co-expressed with the factor in samples of this tissue

Co-expressed genes (300):
CTD-2301A4.1, CYP4F22, ADGRG4, RP11-560G2.2, DCC, KCNC2, GGTA1P, CHRM2, GCC1, UTS2B, RP11-606M12.1, ZDHHC12, RP11-522B15.6, RP11-254B13.4, ZNF584, NUCLEOLINP1, RP11-69M1.3, RP11-745A24.2, B9D1, RP11-280O24.3, TACR2, GADD45G, FAM174C, SRRD, MTX1,
CHL1, C4BPA, LYSET, CTC-512J14.7, VMAC, DUXAP7, ZNF492, KLRG1, MRPL24, CACNA1G, TLR6, DHRS7B, RP11-209A2.1, PPP1R14A, ALDH8A1, SYT9, TBC1D27P, MTCO1P14, ENTREP3, GRIA3, TFIP11, CD2BP2, MSANTD1, HNRNPA1P40, WASH2P,
CD180, GPR12, SLC38A9, PITPNA, NDUFA8, MRPS9, CACNA1F, OAS1, DNASE1L3, MYB, USP38, SCML4, TUBBP1, CHEK2, DHX29, CTD-2184D3.1, RNASEH2C, RP11-404O13.4, DCAKD, GMEB1, ZNF18, SLC61A1, GFRAL, SCHIP1, ZNF425,
TRPM8, PIGW, ZNF90P1, CXorf38, PHKG2, CA14, WASL, ZNF321P, RP11-382D8.5, GOLGA6L22, DECR2, MYT1L, DAMA-236L13.20, TNIP3, MICOS13, MYOZ3, P4HA3, WDR89, CCDC167, ATP1B4, SLC23A3, RP11-475C16.1, HDAC4, SEC14L3, TMEM67,
NFKB1, RIMKLA, MRPL14, RPL29P19, CTD-2545G14.7, GADL1, HFE, ELOCP33, ZNF660, SAMD15, NDUFAF3, CCDC157, ARMH4, RTL8C, TNFRSF17, RP11-503N18.5, CTD-2062F14.2, ACTG1P17, TP53I13, ZNF404, DADB-127H9.10, CACNB4, ACSS2, COL21A1, ZNF215,
B3GNT4, DPY19L2P2, MRE11, KLF4, COMMD3, HDHD5, SYT17, AURKAIP1, TMPRSS3, NPAS3, SLC30A10, ICA1L, RP11-134G8.6, RP11-124D2.7, ZNF780A, RP11-353H3.1, AC073065.3, TMEM156, HSD17B2, AMPD3, RP11-386I23.1, HSD3B7, RP11-425L10.1, DGUOK, SYTL4,
NGEF, COMMD3-BMI1, RALBP1, STAC2, OSBPL6, SSR2, FAM204A, LYRM7, MIS12, FAM216A, POLN, OSTC, BGN, RRM2, RPSAP75, FLAD1, RP11-465B22.3, EIF4E2, CSNK2B, CORO7, RP3-370M22.8, ARSB, KIAA2012, NALF1, TEDDM1,
ASB18, STAG1, PAG1, ANKRD62, FDPSP8, TRIM34, AC006386.1, AC012005.1, HYLS1, SARDH, IAPP, TMEM115, ZNF169, FAM180A, RP11-848P1.9, NDN, RPSAP15, MTCO2P12, PSMA1, MTRNR2L7, BCL2L15, OPRK1, ZNF707, PRR19, RP1-283E3.4,
RP11-10O17.1, NUAK2, RPL13P12, HMGB1P39, IL1RAP, CNPY4, ZFP92, FABP2, TJAP1, DNAJC24, METTL8, WDR54, RASL10B, STAT1, RP11-270M14.1, PLEKHG2, SPRYD7, BCAR3, GABRA2, SPAAR, CCDC117, SMC5, DLEU1, RIC3, UFD1,
C4BPB, ZNF385C, CLDN12, ZBED5, CHCHD3, ZNF7, NSUN5P2, SYDE2, RIOK1, EPHA10, PLXDC1, GID4, ZNF774, ZNF684, ARMC10, MOV10L1, RNF125, RP5-994D16.11, PLEK2, ZNF493, POU5F1, TMIGD2, AC129778.2, SNRPA1, SELENOH,
ATP7A, RP11-402K9.1, SRD5A1, GPR173, CTSW, RP11-352E6.2, ERI3, FAM220A, NOTCH4, DYNLT3, KRT18P59, DNAJC7, DNM1, CTD-2026D20.3, CTD-3035D6.1, ST3GAL2, EHHADH, MTREX, GPALPP1, RFX2, NKAPD1, ZNF573, POGLUT1, NAALADL2, POLR2D,
CA5A, FXN, SLC25A33, AC010886.2, TIMM21, DMGDH, RPL13P2, PPP2R1B, SF3B6, EFCAB12, HPSE, CFAP97D1, SCAND2P, ZNF396, HSD17B13, ALKBH4, SH2D3A, RP11-24B13.2, RRS1, RP11-15G8.1, YTHDC2, CMTM7, GBGT1, UQCRH, ZNF519

Transcription factor: TBPL2 (TATA-box binding protein like 2)
